Transcription factor: SIX2 (SIX homeobox 2)
Species: Homo sapiens
Database: ChEA3 tissue library, skin
Content: genes co-expressed with the factor in samples of this tissue

Co-expressed genes (300):
AC068279.3, MTCO3P18, ALKAL1, ZNF768, ASNS, RP11-48O20.5, ZACNP1, AC006335.10, GOLGA6L17P, OR13C4, AP2B1, OR6D1P, RP13-619I2.2, KRT18P39, YARS1, OR4C3, C3P1, OR52N5, RP11-118G23.4, RP11-1003J3.1, HEY1, BMP6P1, RP11-113D19.9, MTCO3P46, RP5-859I17.2,
HOXB1, RP11-445P19.2, RP11-1360M22.2, MTCO1P9, RP11-702M1.2, SMR3A, ACE3P, RP11-505K1.1, RP11-439K3.4, TEX13A, SNX19P1, RP11-33E15.1, RP11-101E19.7, HOXD13, CSNK1E, TSPY2, RP11-726G23.6, MTND3P8, ZNF703, MTND4LP21, HMX1, CYP2A7P1, FAM166AP6, GATA6, OCRL,
OR5B17, SESN2, BCL9P1, AC106883.1, BARHL2, HLA-DPA2, POU4F1, VDAC1P13, ATF4, MTND1P18, SPDEF, AC016831.3, CD7, AC003958.6, FAM219A, EYA2, RP11-149P14.1, RP11-1E11.2, ZKSCAN7P1, RP11-386I14.2, PAX9, AP001506.1, SRC, KCNQ1, SLC16A13,
CDX2, RP11-74M13.3, LBX1, MTND5P30, AC087163.2, MTCO3P38, MTCO3P7, MTND3P9, LAMC2, PDIA3, NKX2-1, PABPC1P5, RP11-568A7.1, PCDHAC2, P4HB, QSOX1, SPMAP2L, CHRND, RP11-95P9.1, ARF1, NKX2-8, RP11-1217F2.18, SH2D4B, NOMO2, MTND1P33,
AC068134.10, GNB1, RHOXF1P3, RPRM, NKX2-5, RP11-726G23.12, AC079395.1, CPD, ERFE, ADAM9, THEMIS3P, FAM120A, E2F6P4, AC111200.7, MTND2P39, FAM90A27P, AC009286.1, GDI1, RPS15AP34, TSKS, KRT19, THPO, RP11-351O2.2, MTHFD1L, DMRT3,
VAV2, PANX2, SLC39A7, ECE1, XPOT, OR2L1P, DLST, MTCO3P43, RPL7P2, DSG2, GOLGA8CP, RP11-187C18.3, MTATP6P4, DMRTA2, OR2T34, TMPRSS6, IGKV1OR2-118, TMED9, CEBPG, CTU1, LINC02693, RADX, SIX1, CDC50CP, NOMO1,
AMOT, AL034550.1, CMTM4, GARS1, KIF4CP, CALY, HNRNPA1P49, ATP2A2, PHB1P15, ZNF503, KIAA1191, RNF133, AARS1, DCST1, RP13-210D15.1, ZNF853, HSF5, PDIA4, DOK7, MNX1, MTCO3P5, HSP90B1, DAO, OR2M3, TMED7-TICAM2,
LRRC59, AC008074.5, JOSD1, TAB1, LYZL1, SEC61A1, VEGFA, DPRXP6, ZFAND3, SLC25A36P1, PTPRU, ANP32B, FAM168B, LIN28AP2, ARB2BP, TSSK5P, HDAC1, PYGO2, FAM50A, BCORL1, GALNT2, FEM1AP2, SHISA8, PLXNA2, DNAJC19P5,
CTC-429C10.7, ZCCHC18, AC013286.1, APLP2, PVR, CHIAP1, MTND4P27, RP11-250H24.2, EXT2, RPS29P24, ZNF664, CAPN2, XXBAC-B562F10.11, PSAT1, SEL1L3, LONP1, OR6C2, EDARADD, ZNF319, PDIA6, TSLP, SLC16A3, TMPOP1, CTD-2272G21.1, OSMR,
AC005077.14, PIK3R2, GBF1, RP6-24A23.6, OR1C1, RP11-460N20.7, HDAC10, CRYGD, VN1R38P, GMDS, MARS1, ACTG1P22, MTND2P7, ITGA3, CDK16, GBX1, PRDM13, PPP3R1, NAGS, HDLBP, SLC1A5, IGLV5-52, AC013268.3, TMEM184B, SPATA31F2P,
RP11-338I24.1, SRP68, BPIFA2, OR7E26P, CALM3, RP11-603B24.2, TRAJ41, RNF40, SCD, ETF1P1, MTCO1P45, SYNPO, FAR1, RP11-728L1.1, CAMTA2, PRR14, PLS1, FKBP10, SZRD1, RP11-787P24.4, CLSTN1, SLC9A1, G6PD, SHC1, IRS4,
MAP2K1, ADAMTS13, GU182353.1, NUMBL, RP11-666O2.4, RAB1B, AMIGO2, GANAB, ZNF777, PROK1, AC254560.1, GPR107, RP11-73M18.2, TAF15, MIEF1, ZBED1P1, LDLRAP1, PRRC2A, KLHL5, SPDYC, SNN, PTP4A1, CYP4F32P, CEACAM6, RNF145
